Organism: Mus musculus
Source: miEAA, miRTarBase mature

microRNAs (26):
- mmu-miR-1187
- mmu-miR-1198-5p
- mmu-miR-129-5p
- mmu-miR-297a-5p
- mmu-miR-297b-5p
- mmu-miR-297c-5p
- mmu-miR-329-3p
- mmu-miR-362-3p
- mmu-miR-466a-5p
- mmu-miR-466d-5p
- mmu-miR-466e-5p
- mmu-miR-466f-3p
- mmu-miR-466h-5p
- mmu-miR-466i-3p
- mmu-miR-466i-5p
- mmu-miR-466j
- mmu-miR-466k
- mmu-miR-466l-5p
- mmu-miR-466m-5p
- mmu-miR-466n-5p
- mmu-miR-466p-5p
- mmu-miR-466q
- mmu-miR-467f
- mmu-miR-511-3p
- mmu-miR-669f-3p
- mmu-miR-669m-5p

microRNA set: Uhrf1bp1l
